CNOT1 (Homo sapiens): relations recorded in MSigDB transcription factor motif sets

CNOT1 has its expression controlled by CEBPB; CEBPD; ETS2; FOXO4; GABPA; GABPB2; HNF4A; MAZ; NRF1; POU3F1; SP1; TLX2; YY1.